Organism: Drosophila melanogaster
Source: Alliance of Genome Resources disease annotations
Evidence codes: IEA electronic annotation

Associated genes (5):
- UQCR-11L (Ubiquinol-cytochrome c reductase 11 kDa subunit-like): implicated via orthology, IEA based on UQCRH (Hsa)
- UQCR-11 (Ubiquinol-cytochrome c reductase 11 kDa subunit): implicated via orthology, IEA based on UQCRH (Hsa)
- CG34150 (uncharacterized protein): implicated via orthology, IEA based on MZM1 (Sce)
- CG32281 (uncharacterized protein): implicated via orthology, IEA based on TRM5 (Sce)
- RFeSP (Rieske iron-sulfur protein): implicated via orthology, IEA based on UQCRFS1 (Hsa)

Further genes annotated to more specific terms (9):
Bcs1 UQCR-Q Ttc19 UQCR-C2 CG46459 UQCR-14L Cyt-c1L UQCR-14 Cyt-c1

Disease: mitochondrial complex III deficiency
A mitochondrial metabolism disease characterized by impaired function of one or more of the proteins making up the mitochondrial respiratory chain complex III.
Identifier: DOID:0111139
Parent terms: is a mitochondrial metabolism disease
Child terms with annotated genes: mitochondrial complex III deficiency nuclear type 2 (1); mitochondrial complex III deficiency nuclear type 1 (1); mitochondrial complex III deficiency nuclear type 3 (2); mitochondrial complex III deficiency nuclear type 4 (1); mitochondrial complex III deficiency nuclear type 5 (1); mitochondrial complex III deficiency nuclear type 6 (2); mitochondrial complex III deficiency nuclear type 7 (1); mitochondrial complex III deficiency nuclear type 8 (1)
